# reactive arthritis

Organism: Caenorhabditis elegans
Source: Alliance of Genome Resources disease annotations
Evidence codes: IEA electronic annotation

An arthritis that is an autoimmune disease which develops due to an infection located elsewhere in the body.

Associated genes (4):
- haf-7 (HAlF transporter (PGP related)): implicated via orthology, IEA based on TAP1 (Hsa), TAP2 (Hsa)
- haf-8 (HAlF transporter (PGP related)): implicated via orthology, IEA based on TAP1 (Hsa), TAP2 (Hsa)
- sod-2 (Superoxide dismutase): implicated via orthology, IEA based on SOD2 (Hsa)
- sod-3 (Superoxide dismutase): implicated via orthology, IEA based on SOD2 (Hsa)

Identifier: DOID:6196
Synonyms: Fiessinger Leroy Reiter syndrome; post-bacterial arthropathy; postdysenteric arthropathy; Post Infectious Arthritis; Postinfectious Arthritis; Reiter's Disease
Parent terms: is a autoimmune disease of musculoskeletal system; is a spondyloarthropathy; is a primary immunodeficiency disease; is a septic arthritis
